Organism: Homo sapiens
Source: Enrichr library Rummagene transcription factors
Set type: gene sets mined from supplementary tables of open-access papers
Resource: https://rummagene.com/

Genes (25):
- ATP8B2 (ATPase phospholipid transporting 8B2)
- BATF (basic leucine zipper ATF-like transcription factor)
- BTN2A1 (butyrophilin subfamily 2 member A1)
- BTN2A2 (butyrophilin subfamily 2 member A2)
- BTN2A3P (butyrophilin subfamily 2 member A3, pseudogene)
- CNR1 (cannabinoid receptor 1)
- CREB5 (cAMP responsive element binding protein 5)
- CYP19A1 (cytochrome P450 family 19 subfamily A member 1)
- HCST (hematopoietic cell signal transducer)
- IFFO2 (intermediate filament family orphan 2)
- IFITM2 (interferon induced transmembrane protein 2)
- IFITM3 (interferon induced transmembrane protein 3)
- INAFM1 (InaF motif containing 1)
- LSP1 (lymphocyte specific protein 1)
- MAMLD1 (mastermind like domain containing 1)
- PDLIM1 (PDZ and LIM domain 1)
- PLD2 (phospholipase D2)
- PLK2 (polo like kinase 2)
- RGS1 (regulator of G protein signaling 1)
- S1PR2 (sphingosine-1-phosphate receptor 2)
- SERPINB9 (serpin family B member 9)
- SLAMF6 (SLAM family member 6)
- SLC35C1 (solute carrier family 35 member C1)
- TAMALIN (trafficking regulator and scaffold protein tamalin)
- TTC39C (tetratricopeptide repeat domain 39C)

Gene set: PMC10363146-41598 2023 38681 MOESM1 ESM.pdf-334-CEBPB CEBPB
Study: PMC10363146
